Organism: Homo sapiens
Source: ChEA3 tissue library, adipose
Content: genes co-expressed with the factor in samples of this tissue

Co-expressed genes (300):
RGPD8, RP11-402K9.1, A2ML1, MACROD2, CYP4F11, BMPR1A, TMEM17, TPM3P9, CHST6, ZNF566, PIPSL, DPY19L1P2, CHRNA7, SHISA7, DPF1, TNRC18P1, HFM1, GCOM1, TIPIN, RLIMP2, RP11-244J10.1, RPL14P3, CTC-338M12.13, RP1-159M24.1, RPL37P23,
RP11-176H8.3, RP11-386M24.4, RP11-452N17.1, EFHC2, PPDPFL, ARG2, AC006014.8, ASTE1, FTH1P20, RP11-475C16.1, HEY2, NEURL1, MCM8, ABC13-48559800H2.1, SFXN2, CFHR1, ZNF792, ZNF382, RP11-73B2.6, HSP90AB3P, ZNF71, TTC39A, WDR20, NME7, ZNF419,
KLHL4, USP16, DMC1, POLR2J4, NRBF2P3, ZFP30, LINC02210, ZNF561, EEF1AKMT3, RASSF9, THEM4, TMEM186, CEACAM3, ZNF44, PTGDR, ZFP2, CRNKL1, DUOX1, SPATA6, TUBB2BP1, ZNF844, TESPA1, TIMM8A, TRIML2, NEDD8-MDP1,
BATF2, GS1-114I9.3, CRACR2A, ADCY10P1, ANAPC10, RABEPK, ZNF766, ZCCHC9, DPPA4, TMTC4, EEF1A1P6, CH507-9B2.9, ZNF430, UBR2, ATXN7L2, HERC2P4, RPS23P8, ZCCHC8, MTMR9, MTIF2, RYR3, PEX3, MLYCD, SETDB2, TBC1D5,
UEVLD, CBL, LL22NC03-80A10.6, SFMBT2, CEP89, AC093616.4, TIFA, CMC1, CDK8, FAM149A, FN3K, MICU3, GOLPH3L, CRADD, SIRT5, NUGGC, CCDC152, TRMT6, RNASEK-C17orf49, PAAF1, SPIRE1, NPM1P14, NAA35, SIX3, ANKMY2,
CARD16, TMEM38B, KAT14, RHBDD1, LA16C-306E5.2, RP13-104F24.3, RNF168, LRRC37A16P, HECTD2, ALKBH2, RLF, POLR1F, EPM2A, RAB22A, SLC49A4, ZNF318, DCAF12, ANKEF1, RAB11FIP4, EXOC2, INTS10, CLDN18, CMTM7, ZNF385D, RPL36A-HNRNPH2,
NOL8, SLC16A7, RAB11FIP1P1, CDCA3, TBC1D10C, PIK3R4, LMLN, RBM38, SAR1B, BKGD, ZNF345, CDK5RAP1, USP30, FAM53C, PGF, NUP155, ATAD3C, USP33, LCMT1, TGFBRAP1, BCORL1, MCOLN3, RET, GFM2, SHQ1,
IPO11, TM2D1, AVEN, CDC23, CACUL1, COA8, RPS7P4, PIK3CA, NEMF, PREPL, TAB3, CHST15, DNAJC18, CHD8, GAPVD1, GABPB1, TOR4A, VCF1, LIN7C, ARFGEF2, VPS36, PHETA1, ZFY, ZNF280D, LACTB,
ZMYM4, NOL9, HFE, USP47, GALE, DDX18, HES7, GCA, RABGAP1L, RUBCN, DDX19A, SPRING1, FGF23, TLK2, NOL11, GFRA1, SLC4A1, EEIG2, ZNF737, ECPAS, ZNF106, HELZ, ITPR2, NFXL1, GNRHR2,
THAP6, ING1, RP11-507K12.1, NCOA2, KNOP1, AC004386.4, ZBTB37, HS3ST1, MTMR3, MTMR6, POMT2, OPA1, RP11-154D6.2, GSK3B, RNF115, VMA21, SCAI, ZNF714, SYAP1, C17orf58, MFN1, DGKH, ZNF708, AAK1, MPHOSPH9,
KIF21A, ZNF471, AK9, CERS5, KIFBP, CSNK2A2, REST, NABP2, MTPAP, NCBP1, SMC6, SCYL2, CPT2, THADA, RC3H2, ZNF91, FBXW2, CTCF, SLITRK2, HOOK3, TMEM245, RNF144B, HCST, TRIM14, SYNJ2BP,
C15orf40, MIA3, TAF12, SLC60A2, SENP7, DTWD2, CHP1, ANKRD50, FAM241A, COQ10B, TRIM24, ANGEL1, ZNF626, WDPCP, U2SURP, ZFHX4, ANAPC11, LYRM7, FDX1, WIPF2, AP1G1, CREB5, USP8, FRMD3, FEM1A

Transcription factor: ZNF253 (zinc finger protein 253)
